Set: g1P(WBbt:0004528)
Species: Caenorhabditis elegans
Database: WormEnrichr library Anatomic Associations WormBase 2018
Set type: genes associated with an anatomical structure

Genes (22):
B0280.7, hlh-2, inx-11, inx-18, inx-7, inx-9, lys-8, nas-12, nlr-1, phat-1, phat-2, phat-3, phat-4, phat-6, rig-5, scl-3, srlf-30, T05B4.13, unc-7, wrt-3, Y76B12C.3, Y8A9A.2
